flower morphogenesis
Arabidopsis thaliana, Gene Ontology annotations

The process in which the anatomical structures of the flower are generated and organized.

Identifier: GO:0048439
Parent terms: is a developmental process involved in reproduction; is a shoot system morphogenesis; is a post-embryonic plant morphogenesis; part of flower development
Child terms with annotated genes: floral whorl morphogenesis (1); flower formation (1); flower structural organization (6); establishment of floral organ orientation (1)
Aspect: biological process
Evidence codes: IGI genetic interaction; IMP mutant phenotype

Genes annotated directly (5):
- ABCB19 (ATP binding cassette subfamily B19): involved in, IMP PMID:35512423
- BOP1 (Ankyrin repeat family protein / BTB/POZ domain-containing protein): acts upstream of or within, IGI with BOP2 PMID:15805484
- TOP1ALPHA (DNA topoisomerase I alpha): acts upstream of or within, IMP PMID:12215507
- ABCB1 (ATP binding cassette subfamily B1): involved in, IMP PMID:35512423
- TWD1 (FKBP-type peptidyl-prolyl cis-trans isomerase family protein): involved in, IMP PMID:35512423

Further genes annotated to more specific terms (6):
RPL, AT4G30880, ABCB13, BOB1, PTL, TOE3
